# Ornithine transcarbamylase deficiency

Organism: Homo sapiens
Source: Orphanet rare diseases and associated genes

A rare, genetic disorder of urea cycle metabolism and ammonia detoxification characterized by either a severe, neonatal-onset disease found mainly in males, or later-onset (partial) forms of the disease. Both present with episodes of hyperammonemia that can be fatal and which can lead to neurological sequelae.

Associated genes (1):
- OTC (ornithine transcarbamylase): disease-causing germline mutation(s), PMID:24006547

Identifier: ORPHA:664
Parent terms: is a Disorder of urea cycle metabolism and ammonia detoxification; is a Neurometabolic disease; is a Rare syndromic intellectual disability without multiple congenital anomalies/dysmorphic syndrome
